# US9623028, Compound 79

Organism: Homo sapiens
Source: Probes & Drugs

Targets (4):
- CLK2 (CDC like kinase 2): biochemical pActivity 8.72
- CAMKK2 (calcium/calmodulin dependent protein kinase kinase 2): biochemical pActivity 7.47
- TTK (TTK protein kinase): biochemical pActivity 8.62
- CLK1 (CDC like kinase 1): biochemical pActivity 7.23
